Organism: Arabidopsis thaliana
Source: Gene Ontology annotations
Aspect: biological process
Evidence codes: IDA direct assay

Genes annotated directly (1):
- STP7 (sugar transporter protein 7): acts upstream of or within, IDA PMID:29311272

GO term: L-arabinose transmembrane transport
The process in which L-arabinose, the L-enantiomer of arabinose, is transported across a lipid bilayer, from one side of a membrane to the other.
Identifier: GO:0042882
Parent terms: is a arabinose transmembrane transport
